Organism: Homo sapiens
Source: Human Phenotype Ontology gene annotations

Genes with this phenotype in their diseases (1):
- GRIN2A (glutamate ionotropic receptor NMDA type subunit 2A): Developmental and epileptic encephalopathy with spike-wave activation in sleep (ORPHA:725, frequent)

Phenotype: EEG with frontal focal spike waves
EEG with focal sharp transient waves in the frontal region, i.e., focal sharp waves of a duration less than 80 msec followed by a slow wave.
Identifier: HP:0012010
Parent terms: is a EEG with focal spike waves; is a EEG with frontal epileptiform discharges
